PEHO syndrome
Homo sapiens, Enrichr library Rare Diseases AutoRIF Gene Lists

Set type: genes associated with a disease
Resource: https://amp.pharm.mssm.edu/geneshot/

Genes (15):
- ARC (activity regulated cytoskeleton associated protein)
- CCDC88A (coiled-coil and HOOK domain protein 88A)
- CDKL5 (cyclin dependent kinase like 5)
- COPS2 (COP9 signalosome subunit 2)
- CRH (corticotropin releasing hormone)
- EN1 (engrailed homeobox 1)
- EN2 (engrailed homeobox 2)
- GNAO1 (G protein subunit alpha o1)
- HESX1 (HESX homeobox 1)
- KIF1A (kinesin family member 1A)
- KIT (KIT proto-oncogene, receptor tyrosine kinase)
- NPY (neuropeptide Y)
- POMC (proopiomelanocortin)
- TRIO (trio Rho guanine nucleotide exchange factor)
- ZNHIT3 (zinc finger HIT-type containing 3)
